# ZNF599 (zinc finger protein 599)

Organism: Homo sapiens
Source: DoRothEA, low-confidence levels D and E
Confidence scale: A (highest, curated) to E (lowest, predicted from motifs or co-expression)

Confidence E, positive mode of regulation (288):
NTHL1 ZNF345 RCBTB2 ZFTRAF1 C2orf81 SAXO2 TMEM218 ZNF862 ERMARD ZNF554 MXD4 MORN4 MTHFSD DALRD3 TMEM185A CCDC121 BRAT1 HYKK C8orf44 PATZ1 ZNF768 CREB3L4 ETAA1 ASTE1 PROCA1
ZBED8 DNAI4 C10orf88 ZNF362 NUDT6 COQ6 ATRAID C15orf40 ZNF491 L3MBTL1 ACBD4 DYNLRB2 SWSAP1 RFXAP KLC4 ETFBKMT TUT1 ZNF84 EIF2D ZFP14 THAP6 SPATA7 FAM120B POMT1 FUZ
ZNF546 ING4 ORAI3 ZNF790 GTF2IRD2B NME3 NFS1 GIGYF1 ZNF763 ZNF446 ZNF311 NSMCE4A PYROXD2 LRRC27 DRC3 C14orf93 HEMK2 DDX17 ENDOV ZNF691 ZNF19 ALG10B ZBTB26 CCDC191 COPS7B
COA5 DNAJC19 SPAG8 IL11RA RBM45 ZNF589 DUT TRIM45 TXNRD2 ZNF225 GLE1 SLC27A1 PARP16 SKIDA1 C2orf68 KLHDC9 MTNAP1 ZNF182 TMEM80 LDLR EFHC1 ZNF517 CEP41 TMEM42 FBXL9P
MKS1 ZNF18 C16orf86 SLC25A42 ANKAR ZNF212 SKP2 ZNF512 ZNF585B ABHD1 DIDO1 FRS3 SLC27A3 PPOX ZNF205 SPIN3 PXMP4 WDR24 PCSK4 CLBA1 STKLD1 NISCH DCP1B LRRC14 NEIL1
LRRC75B PPWD1 ZKSCAN7 RABL2A SPACA9 ZNF596 ZNF835 ZBED11 MTERF2 OBSL1 COG8 POLI TYSND1 ZNF605 TK2 KLHL22 RIBC1 EHMT2 AGBL2 FAM117A TEX22 ZNF577 THYN1 EID2B FAM218A
FCSK ZNF701 NAMPT TJAP1 DFFB GEMIN8 ZNF175 NAGPA C17orf75 ABHD14A DZANK1 ZNF594 TSPYL4 C20orf204 ZNF572 CYB561A3 IFFO1 IQCC SLC2A11 CDAN1 SH2B1 FBF1 C21orf58 RECQL5 NPHP1
FAHD2B GPALPP1 MRPS14 CDPF1 DHX58 TSLIG3C ZNF174 ACVR2B ZNF251 INO80E PTCD2 DUSP28 TTC31 TCTN1 CAPS GSTA4 PRIMPOL TIGD1 ZKSCAN3 ZNF75D MRI1 RBM4B GHDC IFT172 CARF
LRTOMT LYRM9 IFT27 ACAD10 C11orf71 POLL RNF170 NUMA1 ZBTB14 ZNF665 ZNF429 ZNF500 ZNF391 ZNF133 ZNF837 ZNF396 ZSCAN26 USP19 MAP3K12 ZNF530 HEXIM2 OSGEPL1 ZNF135 LDHA POC5
ZNF169 TDRD6 PPP1R3E COMMD3 C12orf76 ZXDC NHLRC4 OGG1 ZNF585A CIRBP SIRT3 RWDD3 PIP4K2B RABL2B TMEM79 COX11 ZNF540 SPEF2 ZNF302 ZNF776 VAMP1 KBTBD3 KHDC1 ZNF775 PCMTD2
ZSCAN30 NEK3 YAE1 TAB1 KCTD7 RAD51D YWHAG INCA1 CATSPERE ZNF334 ZMYM3 VPS11 FHIP1B ZNF627 ZKSCAN4 RGS17 CTPS2 ACBD6 ATF6B MTFR1L ZNF785 AGBL5 ZNF606 TRIM52 SAXO6
FGFBP3 TMEM143 TRMT10B VMAC PRMT7 UNK TARBP2 DCAKD SCRN2 SIX5 ZNF607 UNKL ZNF30
